Gene set: regulation of myoblast fusion (GO:1901739)
Species: Drosophila melanogaster
Database: FlyEnrichr library GO Biological Process 2018
Set type: genes annotated to a Gene Ontology biological process

Genes (10):
- lbe (ladybird early)
- kirre (kin of irre)
- mspo (M-spondin)
- Pax (Paxillin)
- nau (nautilus)
- Mp20 (Muscle protein 20)
- zip (zipper)
- Rho1 (Rho1)
- eve (even skipped)
- Rok (Rho kinase)
